Organism: Bos taurus
Source: Gene Ontology annotations
Aspect: biological process
Evidence codes: IEA electronic annotation

Genes annotated directly (3):
- LRP2 (LDL receptor related protein 2): involved in, IEA
- JAG1 (jagged canonical Notch ligand 1): involved in, IEA
- STRA6 (signaling receptor and transporter of retinol STRA6): involved in, IEA

GO term: pulmonary artery morphogenesis
The process in which the anatomical structures of the pulmonary artery are generated and organized. The pulmonary artery is the artery that carries blood from the heart to the lungs.
Identifier: GO:0061156
Parent terms: is a artery morphogenesis
